# FOXR2

Organism: Homo sapiens
Source: Enrichr library BioPlex 2017
Set type: proteins that physically interact with the named protein or belong to its complex
Resource: http://bioplex.hms.harvard.edu/

Genes (27):
ARHGAP1 ARNT BRD8 DMAP1 EP400 EPC1 EPC2 ING3 KAT5 MAX MBTD1 MEAF6 MORF4L1 MRGBP MYC NME2P1 POMP PSMG1 PSMG2 RUVBL2 SIM2 TADA1 TAF5L TRRAP TXNRD2
VPS72 YEATS4
